Organism: Bos taurus
Source: Gene Ontology annotations
Aspect: molecular function
Evidence codes: IEA electronic annotation

Genes annotated directly (1):
- GLMN (glomulin, FKBP associated protein): enables, IEA

GO term: hepatocyte growth factor receptor binding
Binding to an hepatocyte growth factor receptor.
Identifier: GO:0005171
Synonyms: HGF receptor binding
Parent terms: is a growth factor receptor binding
